Organism: Bos taurus
Source: Gene Ontology annotations
Aspect: biological process
Evidence codes: IEA electronic annotation

Genes annotated directly (1):
- RRM1 (ribonucleotide reductase catalytic subunit M1): involved in, IEA

GO term: positive regulation of G0 to G1 transition
A cell cycle process that activates or increases the rate or extent of the transition from the G0 quiescent state to the G1 phase.
Identifier: GO:0070318
Parent terms: is a regulation of G0 to G1 transition; is a positive regulation of cell cycle process
Regulates: positively regulates G0 to G1 transition
